# male pronucleus

Organism: Canis lupus familiaris
Source: Gene Ontology annotations
Aspect: cellular component
Evidence codes: IBA biological aspect of ancestor; IEA electronic annotation

The pronucleus originating from the spermatozoa that was involved in fertilization.

Genes annotated directly (2):
- METTL23 (methyltransferase like 23): is active in, IEA
- STPG4 (sperm-tail PG-rich repeat containing 4): is active in, IBA | located in, IEA

Genes annotated directly: located in, IEA (5):
- CCNA2 (cyclin A2)
- RIF1 (replication timing regulatory factor 1)
- STPG1 (sperm tail PG-rich repeat containing 1)
- TBP (TATA-box binding protein)
- TET3 (tet methylcytosine dioxygenase 3)

Identifier: GO:0001940
Parent terms: is a pronucleus
